Organism: Homo sapiens
Source: Harmonizome dataset PFOCR Pathway Figure Associations 2024
Set type: pathway
Association: protein-pathway associations extracted from figures in published literature
Measurement: association by literature curation

Genes (14):
- JUNB (JunB proto-oncogene, AP-1 transcription factor subunit)
- IGFBP1 (insulin like growth factor binding protein 1)
- ROCK2 (Rho associated coiled-coil containing protein kinase 2)
- RAC1 (Rac family small GTPase 1)
- MYCN (MYCN proto-oncogene, bHLH transcription factor)
- IGFBP2 (insulin like growth factor binding protein 2)
- RHOA (ras homolog family member A)
- STAT3 (signal transducer and activator of transcription 3)
- FOS (Fos proto-oncogene, AP-1 transcription factor subunit)
- MIF (macrophage migration inhibitory factor)
- MEF2D (myocyte enhancer factor 2D)
- ERBB2 (erb-b2 receptor tyrosine kinase 2)
- HGF (hepatocyte growth factor)
- FOSL1 (FOS like 1, AP-1 transcription factor subunit)

Set: PMC2831127__F7
Proteins Secreted By Embryonic Stem Cells Activate Cardiomyocytes Through Ligand Binding Pathways (Pathway Figure Optical Character Recognition, )
Study: PMC2831127
Link: https://pfocr.wikipathways.org/figures/PMC2831127__F7.html
